# Memory CD4+ T cell, Lymphoid tissue

Organism: Homo sapiens
Source: CellMarker 2.0
Tissue: Lymphoid tissue
Condition: normal

Marker genes (1):
- CXCR5 (C-X-C motif chemokine receptor 5): experiment (PMID 11714765)

Cell Ontology: CL:0000897
Papers: Cutting edge: induction of follicular homing precedes effector Th cell development. Journal of immunology (Baltimore, Md. : 1950) 2001 (PMID 11714765)
